MOLP2
Homo sapiens, Harmonizome dataset CCLE Cell Line Gene Expression Profiles

cell line derived from haematopoietic_and_lymphoid_tissue (Cancer Cell Line Encyclopedia)

Set type: cell line
Association: gene-cell line associations by differential expression of gene across cell lines
Measurement: gene expression by microarray

High expression (952):
CCDC30, ERC2-IT1, LOC100507006, ERC2, LOC100506319, MIS12, HTR3C, LOC100505635, PCDH12, FBXO40, XKR6, SELPLG, TREML2, FLJ25758, LOC100506107, CCDC110, ASTN1, MLIP, ANKRD45, CUL7, C6orf89, PAQR6, TMEM140, ATP6V1E2, CUTA,
C2, DERL2, SNX25, ERLEC1, RAB36, RHOQ, LAX1, HEXA-AS1, SSR4, INPP5K, CREB3L2, CLN6, CCDC32, TBC1D9, PREB, TRAF3, PACS1, IGLL3P, MOGS, SCAND2P, PELI1, TRIM27, C2orf76, HCST, CARMIL1,
CBX3P2, TIMM10B, FBH1, ANKRD16, TXNDC11, IRF4, BTAF1, BET1L, ZNF275, PPARA, HSD17B8, CPNE5, TOP6BL, HCG18, RING1, PFDN6, CTSS, CLK3, MEI1, TRIM39, WDR46, IFT20, IFNAR1, RXRB, PCGF5,
CHID1, ILRUN, RAB30, DNAJB9, ADA2, TBC1D17, ADTRP, PAK5, PLA2G2D, TEX101, MAGEC3, CCDC42, MYH7, ARMC2, LYG2, AKAP19, DENND2C, HLA-DOB, HYKK, JCHAIN, EXOSC5, CTDNEP1, DAXX, C2orf81, KLF2,
PIK3C2A, FICD, GUSBP11, TP53INP1, FLJ41757, SVOP, CDK17, LARP1B, ZNF558, TRAPPC11, CASP10, WDR11, SPEF2, ZBTB9, UBE2J1, EIF2AK3, B4GALT3, PPIB, CBX7, HERPUD1, HCG4B, ZPR1, CFAP54, BMP6, RPLP2,
ENAM, RTBDN, NLRP1, ZZEF1, BTLA, CNBD1, NXPE3, UBE2G1, MIEF1, VCPKMT, CYTIP, LUZP4, USP3, LY6G5C, CUL9, ABCB9, ICAM3, DEF6, P2RY10, CYP2R1, EIF1AD, ODAD1, PRR5, MAP3K1, ZNF343,
TMEM230, LINC00173, PRDX4, EIF2S3, SMAP2, NELFE, LOC100130872, SIRT3, S1PR4, DPM2, LYPD4, EDEM2, BBIP1, SRPRA, LOC100507424, GSPT1, CFAP68, ASXL2, PDIA2, LOC100049716, UBXN4, DXO, MFNG, TENT5C, RWDD2A,
BSN-DT, DNPH1, RNPEPL1, NPIPB15, RNF113A, DERL3, IGHD, CD177, SEC24B-AS1, PPP1R11, SPAG6, ACRBP, SLC13A4, SERP1, DQX1, MESD, IL12RB1, SMCR8, JSRP1, RASGRP3, GPS2, PNRC1, MCM3AP, EVI2B, RPH3A,
VPS39, LOC284561, TRIB1, HYOU1, PDCD4, UBL7, UFSP2, OCEL1, IFT27, MOB2, AFTPH, ARSG, MYBBP1A, RNF135, CEP128, LOC155060, SKIC2, KIF2A, DNAJC10, CCDC172, ABCC10, MYH6, PKHD1, OPN5, LMNTD2,
DHX33, SPCS3, PEX6, BHLHE41, AVPR1A, LOC100147773, NUCB1, IGLV5-45, DIS3L, HCRT, TSKS, PABPC4, USP28, MRGPRX2, SHISAL2A, MED8, ERGIC3, ERVW-1, ACTN3, CES5A, CECR3, IL25, FNDC3A, SND1, IFNAR2,
RNF167, PM20D1, SAG, REC114, SIGLEC7, NAMPT, CCDC28A, FOXR1, FMO3, KLRF1, FGD2, GRM3, ATP13A1, FBLN2, TAPBPL, GOSR2, VARS1, SLC6A1, RAB33B, SFT2D3, MYO15A, ZDBF2, ISCU, ANKEF1, ARL5A,
PBXIP1, LOC100507654, DNASE2, MYH1, GPR160, INPP4A, ZNF324B, LOC100130964, SPCS1, LINC00494, CRYBG3, MIOX, RPS11, RASGRP1, PRKD3, MIXL1, PHF1, CNPY3, SKAP1, MAN2B1, ICAM2, EZH1, CFAP97, DCTD, SNHG20,
PLA2G5, OSTC, GTSE1-DT, TNFRSF11A, ALDOB, GDF10, SACS-AS1, ANKRD34C, RRP12, CADPS2, LDLRAP1, ABCG5, TMCO1, CERK, LIPF, CREBL2, TBCC, UBA52, CDNF, DYRK4, DNAJC4, HEXA, KLC4, NAGA, DEFB126,
CATSPERG, SAMD10, THAP7-AS1, PGBD4, TMEM256, TRRAP, DUSP13B, CASP3, KLF13, LOC100507599, GPSM3, BTG2, DLEC1, CIAO1, MROH8, ACVR1C, HSPA13, BSND, CPNE6, ZNF318, GFOD1, IL5RA, SLC9B2, PRCP, UGT2B15,
ATM, TXLNB, ZC2HC1B, HEATR5B, DSCAM, PRORSD1P, HPX, TMEM186, ISLR, HDDC3, CFAP96, FCRL5, TMEM258, HARBI1, GPRC5D, COL4A3, TAPBP, NFE2L1, KAT2A, ANKRD36BP2, HSPBAP1, ARFGEF2, SIRAL2, ADAM22, SYVN1,
NEK8, BCL2, R3HDM4, CD163L1, FOXP2, SOHLH1, NUDT22, FBXO25, UFM1, RPS21, GNG7, LOC100289098, TRAPPC6A, OGT, EPHX2, RPAIN, LINC00427, GABRG1, SSR2, BLOC1S6, PYGO2, SLC25A45, LOC646762, NLRP11, UGGT1,
DESI1, PDIA6, APBA3, XRRA1, MYDGF, UBIAD1, ERN1, PRKD2, ZFP36, ACSS1, COL9A2, LOC145783, EIF3G, ABHD1, ZSWIM7, TNFRSF17, SLCO1B1, CALML4, SSR1, TBCEL, MICOS13, MCL1, QPCT, LMAN1, SLC35E1,
MZF1, MAN1A1, YPEL3, NCSTN, GHDC, MZB1, HRC, WARS1, SERPINI2, ODAD3, TSACC, CPA5, ZBTB38, C5AR1, ITPR3, IGF1, DST, CBX4, TTC38, CC2D2B, PIGP, TDRG1, LOC284933, PTPN6, EPHA10,
WDR81, SZT2, TMEM102, RIC1, PIM2, SPACA3, SIGLEC9, SLCO5A1, CDK2AP2, NLRP5, DVL2, SNX19, PLCL2, TRMT61A, ARFGAP3, POLR1H, RIC3, SPCS2, TTC7A, C6orf47, CRY2, RRP8, AMPD1, LOC148413, ANKRD37,
TECPR1, SEL1L, CXXC4, ZNF662, DCAF17, ISG20L2, UBR2, LAG3, CXCR4, CCDC88C, TEKT5, PPM1M, RSPO1, VAMP4, KCNK6, NOBOX, LOC339975, DPEP2, DALRD3, LOC100506851, DTWD1, PMM2, ANKIB1, PAGE4, LTBP4,
DPAGT1, CRIPT, CLPTM1L, NUDT9P1, MLLT3, CARS1, TOP3A, CREBRF, FXYD4, COA8, PEX12, NSMCE3, CYP27B1, LOC100128164, SND1-IT1, ZBTB26, WIPI1, COMMD3, RPL38, PRIMPOL, UFSP1, C12orf57, RPL36, TUBGCP6, KCTD20,
IGLV7-43, ISG20, ARNT, SLC12A3, LINC00525, ANKRD7, TMEM119, RALGPS2, GGACT, CFAP47, SEC23B, ATF6, EAF2, ERMN, ZBP1, LOC100272217, OXLD1, TMEM154, CLEC2D, APH1B, PKHD1L1, KLHL40, RAB37, SDK2, TPO,
BAG5, POLR3E, FKBP11, KLHDC3, MPI, EPB41, DDOST, SEC61A1, SEC61B, ZNF587B, PHF3, SEC24C, DRC9, TAS1R1, SLC23A3, EPOP, ABCF1, SEC16B, COPE, PASK, CFHR5, IL23R, KLK15, BMP8B, CHST4,
IQSEC1, TOMM6, FAM209A, M6PR, KLHDC7B, PRMT2IP, RAB39B, GVINP1, IRF2, SLC50A1, ZNF551, WDR49, EPCIP-AS1, SF3B2, USP6, AOC3, NHLRC3, MINAR1, RABEP1, KISS1R, MST1, TAF10, ANKRD26P3, C1orf56, BLTP3A,
DCAF8, UFC1, GLT8D1, SUB1, BCHE, FDXACB1, ORMDL1, CXXC1, SLC28A3, SLC38A10, ARMC12, TUT1, MAGEB1, FBXL13, C9orf43, YIPF3, C11orf71, MYO1D, PDE4B, TJAP1, PPP4R3B, SAMD3, A1BG, HRK, IL2RG,
TMEM52, LRRC73, CSK, TPP2, ARHGAP30, LOC100506922, HTR4, POLR1B, PCBP2, IL10RB, ARCN1, SWT1, ULK3, PPCDC, PPIL6, CRELD2, PDCD2L, CHAC1, AGA, TUT7, KCNA3, PLXNC1, EML6, GRAMD1A, PHRF1,
CHST15, FSTL5, ST6GAL1, XPOT, PGGHG, ACBD4, KRTCAP2, GGA1, SLC2A11, ANKZF1, RPL32P3, CELF6, C2CD2L, PELP1, UVSSA, PDIA4, CCDC191, GDF9, MIB1, POU2AF1, TNN, TCF4, PPOX, ZNF252P, DENND1B,
LOC100130100, CRTC2, DDX18, LCAT, ZNHIT2, SHISA8, ATG13, CAPN7, MCF2L-AS1, ZSCAN22, GOLM2, HBE1, C19orf73, DOCK8-AS1, GCC1, RNMT, CYP2C8, BMF, LOC100507291, ALG2, TRIM69, SCAMP3, LOC374443, CSF2RB, LPO,
ZNF653, SNU13, PADI4, CCL4, PRDM1, GATM, MTMR4, KIF21B, PLEK, PROZ, VPS53, GALK2, SEC11C, FAM120AOS, TAFAZZIN, TRMT1L, PPP4R3C, OSBP, INHBE, STX5, TOR3A, FBXO46, CCDC91, SLC25A42, LINC01547,
PNOC, SLC1A4, TEDDM1, ANKRD28, SCTR, CCNDBP1, SPAG5-AS1, P2RX5, FAM8A1, MEA1, NFKBIE, HTRA2, UBA5, HLA-DQA1, SLITRK1, SPIN3, IGKV4-1, CD300C, CSN1S1, GAB1, RASAL3, HMGN4, CYRIA, B9D1, MARCHF8,
CRYGB, UBE2Q2, LOC728175, CCR3, NKIRAS1, SLC1A5, SRPK1, TNFRSF10A-DT, SCNN1B, TSHZ2, SLC35H1, SLC66A3, SLC9C2, LOC100127974, MANEA, CCDC163, CRNKL1, NPRL2, TMEM218, RPL37A, FANCF, DNAAF1, IQCH, RXFP2, MGC15705,
CSTL1, THSD7B, CLDN18, IGFLR1, VSIG1, KCNJ11, LYPD6B, C15orf40, FMO6P, DNAI2, BEST4, FAU, CX3CR1, ATXN7L1, ITGAM, FBXW7, ZFP69B, LITAF, ITIH4, ZBTB32, EVI2A, LOC100130219, FHAD1, SMCHD1, KDM7A,
ICAM4, MGAT2, SNAPC5, NCF2, OXNAD1, P2RX7, FMNL1, TNFAIP8, GID4, DNAJC1, NTAN1, MAGEC1, DUSP28, RPS19BP1, GPANK1, LINC00862, GMPR2, FCGR2B, ERCC4, LTK, LIMD1, SDF2L1, SGPP1, PEX39, TMED2,
KLHL5, FBXO4, SNX29, KCNN3, OARD1, FNDC9, LOC100507283, TXNIP, MAP3K2, ICMT-DT, FAM174C, CD27, DSG1, TRAV22, MAPK13, LOC340357, PRDM2, LOC440028, CD5L, KLHL14, PANX3, SNRPC, MRPS18A, TPST2, HCG11,
ORMDL3, ROPN1L, FXYD5, DSCR4, ZBTB22, PARP16, WNT10B, TNFRSF4, LOC100505685, FMR1NB, UBE2G2, RPS3, SRF, RPL4, TIMCC, FGD4, CCR10, LOC100505622, LOC100506797, FILIP1, TEX12, LINC00330, CELSR3, CDKN1B, RXFP1,
TMEM87B, EDEM1, MYT1L, CCDC57, DENND11, CD48, ZNF780B, ZNF384, BIN2, SERPINA12, LRRK1, ITSN2, LOC100506236, MAGEH1, BAG6, NEB, SPRN, PPP1R21, MCUR1, IL6R, KRT38, POGLUT1, TPP1, TIPE1, GLB1L3,
LOC100506530, GLO1, SLC25A16, PIAS1, TMEM184C, PLAC1, RIOX2, ABHD14A, GYPC, TIFA, MBD1, CIMAP1B, SLC25A21, U2AF1L4, VWA3B, FBXO39, PAAF1, PCMTD1, GOLPH3L, PEMT, SPZ1, NOTCH4, F13A1, NFYA, OPRK1,
STIM1, NFIL3, CCDC88B, TFDP3, ZNF202, PLPP5, FAM9B, RHBG, CAMTA2, KCNK7, DNAH7, UAP1, CD28, GRIA1, TDRD5, C6orf62, TEPSIN, DLX4, ST6GALNAC4, TMEM8B, IDUA, SEPTIN1, NBR1, UBAC2-AS1, RIOK3,
NFKB2, BRPF3

Low expression (463):
RASA1, NUCKS1, SYAP1, ADPRS, CFAP20, MPHOSPH6, AGO3, MRFAP1, OBI1, ZBED8, PFDN1, GPSM2, DNAJB4, SEC22B, SARNP, SPDL1, STRN3, MAPK1, ECT2, PTTG3P, CCNB1, GSS, WARS2, MACROH2A1, NUP93,
DLST, NUDT15, ANLN, ORC6, FKBP3, GIN1, CIT, CWC27, KIF18A, HNRNPAB, CNIH4, CHLSN, SPIN1, PNMA1, CKAP2L, JPT1, ABCD3, GLA, HMGXB4, PTTG1, CDC25C, POMT1, TUBB4B, ZBTB40, MOV10,
ZCCHC10, ZBED11, ATP6V0C, ZNF326, CCNA2, TUBA1C, UQCR10, RAC1, CHD9, ACOT7, ZNRF3, JPT2, SACK1D, ZNRF1, KIF20A, HIF1A, E2F7, DIAPH3, BTC, NUDT1, SNRPF, DCLRE1B, CENPN, PRC1, NET1,
MAP4K5, NEK2, ADNP2, CENPI, SKP1, CENPW, CENPF, CDC23, SNX13, MRPL22, PPP2CA, DIP2B, ACTN4, GET4, RBM26, NUDT9, SGO2, STIL, AURKA, CXorf38, EXD2, SUCLA2, ACSL3, MTF2, RTCB,
DEK, SNRNP25, GTF2IRD1, TACC3, DGCR2, HMGCR, MAD1L1, CNOT6, FIGNL1, PSMG3, LZTFL1, KIF2C, WDHD1, CTNNB1, COMT, DHX15, CLN5, CDC20, PSMD14, SMAD1, KPNA2, DENND4C, KIF23, SPIDR, EXO1,
CBX5, PGR, ATP5PB, CDKN3, UBE2K, NUDT16L1, TRAPPC3, MRPL1, CYB5B, SLC39A10, AP2M1, CASTOR3P, HTT, DNAAF5, HMMR, ASPM, PSRC1, CSE1L, SPRTN, GMFB, FAF2, KIF14, ADGRG2, CDK1, STAM,
TTC39C, DTL, POLE2, DLGAP5, NUP54, TROAP, HEATR3, ARL6IP1, CDCA2, TPGS2, MORF4L2, PSMD1, PCNX4, USP10, SLC75A1, TK1, CHIC2, CMC2, TUBA1B, RBM25, ZWINT, CDC45, PKN2, AURKB, CCNF,
ZFYVE16, PNN, TOP2A, C5orf24, RACGAP1, ATP6V1H, AFP, ZC3H14, AIMP2, MRPS17, XXYLT1, ATAD2, FSAF1, DCTN6, TBC1D24, BRIP1, HSBP1, CDKN2C, LOC100506351, FLJ37201, CENPK, BIRC5, FBXL3, MELK, TENT4B,
DYNC1LI2, NCAPG, TGIF1, CETN3, EMC8, ZZZ3, ANKRD50, SNX6, CDK2, RDH11, FUNDC1, ENO1, SCAMP1, NUSAP1, MAML1, PSMD2, GMNN, COQ6, AFF4, CNOT12, ACAD9, SERTM1, CCNB2, ATP1A1, LPGAT1,
SLC44A2, DLX5, SPC25, PCDHGC3, TPX2, CRYZ, RANBP1, TPBG, CHD3, IQGAP3, ZNF618, WDR47, ACTN1, H3C8, CKS2, CENPO, NUP107, DHRSX, SLC35D2, LIMA1, TXNRD3, HJURP, KIF4A, PTPN12, UCHL3,
COQ2, CDC7, BCLAF1, FNDC1, MPDU1, CCNH, ESPL1, SBSPON, SNX2, DEPDC1, TNPO1, GINS4, BOD1, PLEKHF2, HSPA4, CHAF1B, APC, MOSPD2, CEP55, LRRC40, ERH, CHMP1A, ACYP1, CDK16, ACTL6A,
DAGLB, SHCBP1, CNEP1R1, ZCCHC14, FBXO3, E4F1, LIAS, CBLIF, TMTC3, ANKRD31, JKAMP, LHFPL2, PANK3, DCUN1D4, DYNC1H1, CDCA3, ZFP1, WASF1, L3MBTL3, RECQL4, FOXM1, BORA, PCLAF, FH, TBC1D4,
B3GALT2, CENPA, NLGN4Y, PDRG1, SRRM2, SEPTIN8, CIAPIN1, RNPEP, FAF1, CEMIP2, CTSV, CENPE, RAD23B, NASP, ANXA2P3, DPY19L4, PRMT2, CDCA8, TP53BP2, SH3BP5L, CRY1, TEAD1, USP54, TBCE, HAND2-AS1,
KIF20B, HDAC2, BAX, P4HA2, KCTD5, MRPL13, PCDHAC2, ZNF75A, YWHAH, FANCB, IL13RA1, PBK, CASK, FUBP1, PLK4, DTYMK, DAND5, VANGL1, CCNG2, SFPQ, U2AF2, MYBL1, REEP4, CST9, MID1IP1,
CTTNBP2NL, DYNC2I2, TTK, EBF3, GPN3, CCDC150, SESTD1, FXR1, PACSIN2, PDHX, NUP85, ICOS, CCSAP, SLC20A2, SNAP47, SLIRP, RNF180, MTHFD1, MIR7-3HG, ATP1B3, LOC100507443, AP3M2, ZMAT2, ZFAND2A, SOX4,
RCC1, BOLA3, USP40, EBP, GPC5, PCDHB11, ENC1, NVL, DENND5A, LRR1, CCDC18, LRRC42, PPIA, NSL1, GPR21, TSC22D1-AS1, LEP, CIP2A, NSD2, SPTSSB, OVOL3, EIPR1, SPSB1, SRGAP1, TCP1,
DCK, GTSE1, SYCP1, GALNT11, PPFIBP1, HSF5, MICU1, LINC01587, NFAT5, AHCTF1, CEP43, TMEM237, SPAG5, SREK1, KTN1, DYNLT1, DCUN1D1, ZNF93, SLBP, CDCA4, MEIOC, RNF145, MAFK, ZNF560, MTSS2,
USP33, UFD1, UBE2T, BZW2, RFWD3, SOCS6, RBMS2, DYNLT2B, MTG1, IFT38, IRS2, PRAG1, BCAS2, HELLS, FGFR3, ANKRD11, CSRP2, COQ3, MCRIP1, NDUFA12, FBXO28, SAE1, UBTD2, G2E3, PSMD9,
DDX24, C1orf74, INTS7, RMND1, LOC100506585, GNAI3, TEAD4, RTL6, RBM27, C14orf39, SUN1, LMNB1, EN1
